Protein Localization to Synapse (GO:0035418)
Homo sapiens, Enrichr library GO Biological Process 2026

Set type: genes annotated to a Gene Ontology biological process
Resource: http://www.geneontology.org/

Genes (21):
- ZDHHC15 (zDHHC palmitoyltransferase 15)
- ZDHHC12 (zDHHC palmitoyltransferase 12)
- HSPG2 (heparan sulfate proteoglycan 2)
- PCLO (piccolo presynaptic cytomatrix protein)
- STAU2 (staufen double-stranded RNA binding protein 2)
- COLQ (collagen like tail subunit of asymmetric acetylcholinesterase)
- SHANK1 (SH3 and multiple ankyrin repeat domains 1)
- NLGN2 (neuroligin 2)
- STAU1 (staufen double-stranded RNA binding protein 1)
- DLG2 (discs large MAGUK scaffold protein 2)
- NLGN1 (neuroligin 1)
- NPHS1 (NPHS1 adhesion molecule, nephrin)
- NRXN3 (neurexin 3)
- MPP4 (MAGUK p55 scaffold protein 4)
- DLG3 (discs large MAGUK scaffold protein 3)
- RELN (reelin)
- BSN (bassoon presynaptic cytomatrix protein)
- NRXN2 (neurexin 2)
- DLG4 (discs large MAGUK scaffold protein 4)
- NRXN1 (neurexin 1)
- DLG1 (discs large MAGUK scaffold protein 1)
